NCI-H2342
Homo sapiens, Harmonizome dataset Sanger Dependency Map Cancer Cell Line Proteomics

cell line derived from Non-Small Cell Lung Carcinoma Tumour (Cell Model Passports, SIDM00727)

Link: https://cellmodelpassports.sanger.ac.uk/passports/SIDM00727
Set type: cell line
Association: gene-cell line associations by differential expression of genes across cell lines
Measurement: protein expression by mass spectrometry

Higher abundance (99):
- ACBD3 (acyl-CoA binding domain containing 3)
- ACTN2 (actinin alpha 2)
- ACTN4 (actinin alpha 4)
- ADPGK (ADP dependent glucokinase)
- AGTPBP1 (ATP/GTP binding carboxypeptidase 1)
- ALAD (aminolevulinate dehydratase)
- AP1B1 (adaptor related protein complex 1 subunit beta 1)
- ASAH1 (N-acylsphingosine amidohydrolase 1)
- BCLAF1 (BCL2 associated transcription factor 1)
- BPGM (bisphosphoglycerate mutase)
- C8orf82 (chromosome 8 open reading frame 82)
- CAMK2G (calcium/calmodulin dependent protein kinase II gamma)
- CAPN1 (calpain 1)
- CAPN2 (calpain 2)
- CAPNS1 (calpain small subunit 1)
- CAPZA2 (capping actin protein of muscle Z-line subunit alpha 2)
- CCDC126 (coiled-coil domain containing 126)
- CDC42BPA (CDC42 binding protein kinase alpha)
- CGN (cingulin)
- CHIC2 (cysteine rich hydrophobic domain 2)
- CLIC3 (CLIC family member 3)
- CLU (clusterin)
- CNOT10 (CCR4-NOT transcription complex subunit 10)
- CROCC (ciliary rootlet coiled-coil, rootletin)
- CTSC (cathepsin C)
- DDX39B (DExD-box helicase 39B)
- EFNA1 (ephrin A1)
- EHHADH (enoyl-CoA hydratase and 3-hydroxyacyl CoA dehydrogenase)
- EPB41L5 (erythrocyte membrane protein band 4.1 like 5)
- EPS8L2 (EPS8 signaling adaptor L2)
- ESRP2 (epithelial splicing regulatory protein 2)
- ESYT2 (extended synaptotagmin 2)
- ETHE1 (ETHE1 persulfide dioxygenase)
- EVPL (envoplakin)
- FOLR1 (folate receptor alpha)
- FOXK2 (forkhead box K2)
- GAN (gigaxonin)
- GDPD3 (glycerophosphodiester phosphodiesterase domain containing 3)
- GLUD1 (glutamate dehydrogenase 1)
- GM2A (ganglioside GM2 activator)
- GNAQ (G protein subunit alpha q)
- GOLM1 (golgi membrane protein 1)
- GORASP2 (golgi reassembly stacking protein 2)
- GOSR1 (golgi SNAP receptor complex member 1)
- GYS1 (glycogen synthase 1)
- GYS2 (glycogen synthase 2)
- HDHD3 (haloacid dehalogenase like hydrolase domain containing 3)
- HEATR3 (HEAT repeat containing 3)
- HIBCH (3-hydroxyisobutyryl-CoA hydrolase)
- HNRNPD (heterogeneous nuclear ribonucleoprotein D)
- HNRNPU (heterogeneous nuclear ribonucleoprotein U)
- HNRNPUL1 (heterogeneous nuclear ribonucleoprotein U like 1)
- INF2 (inverted formin 2)
- IRF2BPL (interferon regulatory factor 2 binding protein like)
- KIF20A (kinesin family member 20A)
- KIF3A (kinesin family member 3A)
- LARP4 (La ribonucleoprotein 4)
- LMO7 (LIM domain 7)
- LOC105375686 (uncharacterized LOC105375686)
- ME1 (malic enzyme 1)
- MYH14 (myosin heavy chain 14)
- MYO6 (myosin VI)
- NAPRT (nicotinate phosphoribosyltransferase)
- NSF (N-ethylmaleimide sensitive factor, vesicle fusing ATPase)
- NUDT19 (nudix hydrolase 19)
- PAF1 (PAF1 component of Paf1/RNA polymerase II complex)
- PARD6B (par-6 family cell polarity regulator beta)
- PIP4K2C (phosphatidylinositol-5-phosphate 4-kinase type 2 gamma)
- PPIG (peptidylprolyl isomerase G)
- PRKCI (protein kinase C iota)
- PRKRA (protein activator of interferon induced protein kinase EIF2AK2)
- PSPC1 (paraspeckle component 1)
- PURA (purine rich element binding protein A)
- RAB1A (RAB1A, member RAS oncogene family)
- RAB6A (RAB6A, member RAS oncogene family)
- RAC3 (Rac family small GTPase 3)
- RECQL (RecQ like helicase)
- RER1 (retention in endoplasmic reticulum sorting receptor 1)
- RHOA (ras homolog family member A)
- RHOB (ras homolog family member B)
- SGPP1 (sphingosine-1-phosphate phosphatase 1)
- SLC2A1 (solute carrier family 2 member 1)
- SLC30A1 (solute carrier family 30 member 1)
- STAM2 (signal transducing adaptor molecule 2)
- STX5 (syntaxin 5)
- SYNE2 (spectrin repeat containing nuclear envelope protein 2)
- TASOR (transcription activation suppressor)
- TBK1 (TANK binding kinase 1)
- TIMM50 (translocase of inner mitochondrial membrane 50)
- TMEM238 (transmembrane protein 238)
- TMOD3 (tropomodulin 3)
- TOMM40 (translocase of outer mitochondrial membrane 40)
- TRIM16 (tripartite motif containing 16)
- TSFM (Ts translation elongation factor, mitochondrial)
- TXNRD2 (thioredoxin reductase 2)
- UGDH (UDP-glucose 6-dehydrogenase)
- USO1 (USO1 vesicle transport factor)
- UXS1 (UDP-glucuronate decarboxylase 1)
- VWA8 (von Willebrand factor A domain containing 8)

Lower abundance (98):
ACSS2 ACTL6B ARHGAP29 ARL8A ATG2B ATP6V0A2 BCAR1 BLOC1S4 BSG BST2 C11orf52 CARM1 CCSER2 CDC20 CDK7 CENPP CEP170 CHD1 CHD2 CLDN7 CMSS1 CNOT6L CSNK2A1 DCBLD1 DFFA
DLX6 DNTT DOCK5 DRD2 ELOVL1 EPHA2 ERO1B GALE GBP6 GNAI2 GPATCH11 GTF3C1 GTF3C3 GTF3C5 GUF1 HAUS4 HNRNPAB HSPA13 HYPK IFT122 IMPA1 INPP1 ITGA6 IVD KANK1
LGALS1 LIMD1 LRRC37A5P LUC7L MAGED1 MGAT1 MMAA MZT1 NCS1 NDC80 NID1 NME3 NR0B1 OXCT1 P2RX4 P3H2 PALLD PALM PCBP4 PHLDA3 PLXNB2 POLR1B POLRMT PPP6R2 PRPF38B
PRR3 RAB29 RBM27 RHOD RNF214 SETD2 SETMAR SFXN3 SIVA1 SNX17 TEX14 THUMPD3 TMC4 TMF1 TRPC3 TSPAN3 UCHL1 URB1 USP36 WDR3 WDR44 ZMYM2 ZMYM3
